KINSSHIP syndrome
Xenopus tropicalis, Alliance of Genome Resources disease annotations

A syndrome characterized by developmental delay, impaired intellectual development, seizures, mesomelic dysplasia, dysmorphic facial features, horseshoe or hypoplastic kidney, and failure to thrive that has material basis in heterozygous mutation in the AFF3 gene on chromosome 2q11.2.

Identifier: DOID:0112383
Synonyms: AFF3-RELATED CONDITION; horseshoe KIdney, Nievergelt/Savarirayan mesomelic dysplasia, Seizures, Hypertrichosis, impaired Intellectual development, Pulmonary involvement; KINS; MESOMELIC DYSPLASIA, AFF3-RELATED; MESOMELIC DYSPLASIA, STEICHEN-GERSDORF TYPE
Parent terms: is a autosomal dominant disease; is a intellectual disability; is a epilepsy; is a syndrome; is a Developmental Disabilities; is a Mesomelic Dysplasia
Evidence codes: IEA electronic annotation

Associated genes (1):
- aff3 (AF4/FMR2 family member 3): implicated via orthology, IEA based on AFF3 (Hsa), Aff3 (Mmu)
